Disease: adult respiratory distress syndrome
Species: Mus musculus
Database: Alliance of Genome Resources disease annotations
Description: A respiratory failure that results from diffuse injury to the endothelium of the lung (as in sepsis, chest trauma, massive blood transfusion, aspiration of the gastric contents, or pneumonia) and is characterized by pulmonary edema with an abnormally high amount of protein in the edematous fluid and by difficult rapid breathing and hypoxemia.
Identifier: DOID:11394
Synonyms: Acute Respiratory Distress Syndrome; adult RDS; ARDS; ARDSs, Human; Human ARDS; non-cardiogenic pulmonary edema
Parent terms: is a respiratory failure; is a syndrome
Evidence codes: IEA electronic annotation

Associated genes (65):
- Ager (advanced glycosylation end product-specific receptor): marker via orthology, IEA based on Ager (Rno)
- AI182371 (expressed sequence AI182371): marker via orthology, IEA based on C5 (Hsa)
- Ambp (alpha 1 microglobulin/bikunin precursor): implicated via orthology, IEA based on AMBP (Hsa)
- C3 (complement component 3): marker via orthology, IEA based on C3 (Hsa)
- C3ar1 (complement component 3a receptor 1): implicated via orthology, IEA based on C3ar1 (Rno)
- C5ar1 (complement component 5a receptor 1): implicated via orthology, IEA based on C5ar1 (Rno)
- Cx3cl1 (C-X3-C motif chemokine ligand 1): marker via orthology, IEA based on Cx3cl1 (Rno)
- Cxcl10 (C-X-C motif chemokine ligand 10): implicated via orthology, IEA based on Cxcl10 (Rno)
- Cxcl5 (C-X-C motif chemokine ligand 5): marker via orthology, IEA based on CXCL5 (Hsa)
- Edn1 (endothelin 1): implicated via orthology, IEA based on Edn1 (Rno) | marker via orthology, IEA based on EDN1 (Hsa), Edn1 (Rno)
- F3 (coagulation factor III, tissue factor): marker via orthology, IEA based on F3 (Hsa)
- Gc (vitamin D binding protein): marker via orthology, IEA based on GC (Hsa)
- Hbb-b1 (hemoglobin, beta adult major chain): implicated via orthology, IEA based on HBB (Hsa)
- Hbb-b2 (hemoglobin, beta adult minor chain): implicated via orthology, IEA based on HBB (Hsa)
- Hbb-bh2 (hemoglobin beta, bh2): implicated via orthology, IEA based on HBB (Hsa)
- Hbb-bs (hemoglobin, beta adult s chain): implicated via orthology, IEA based on HBB (Hsa)
- Hbb-bt (hemoglobin, beta adult t chain): implicated via orthology, IEA based on HBB (Hsa)
- Hc (hemolytic complement): implicated via orthology, IEA based on C5 (Rno) | marker via orthology, IEA based on C5 (Hsa)
- Hmox1 (heme oxygenase 1): implicated via orthology, IEA based on HMOX1 (Hsa)
- Hspa4 (heat shock protein family A (Hsp70) member 4): implicated via orthology, IEA based on Hspa4 (Rno)
- Icam1 (intercellular adhesion molecule 1): marker via orthology, IEA based on ICAM1 (Hsa)
- Il10 (interleukin 10): marker via orthology, IEA based on Il10 (Rno)
- Il15 (interleukin 15): marker via orthology, IEA based on IL15 (Hsa)
- Il1b (interleukin 1 beta): marker via orthology, IEA based on IL1B (Hsa)
- Il1rn (interleukin 1 receptor antagonist): implicated via orthology, IEA based on Il1rn (Rno) | marker via orthology, IEA based on IL1RN (Hsa)
- Il9 (interleukin 9): marker via orthology, IEA based on IL9 (Hsa)
- Lbp (lipopolysaccharide binding protein): marker via orthology, IEA based on Lbp (Rno)
- Lep (leptin): implicated via orthology, IEA based on LEP (Hsa)
- Lta (lymphotoxin A): implicated via orthology, IEA based on LTA (Hsa)
- Mbl2 (mannose-binding lectin (protein C) 2): implicated via orthology, IEA based on MBL2 (Hsa)
- Mfn1 (mitofusin 1): marker via orthology, IEA based on Mfn1 (Rno)
- Mir155 (microRNA 155): marker via orthology, IEA based on MIR155 (Hsa)
- Mir223 (microRNA 223): marker via orthology, IEA based on MIR223 (Hsa)
- Mmp9 (matrix metallopeptidase 9): marker via orthology, IEA based on MMP9 (Hsa)
- Muc1 (mucin 1, transmembrane): marker via orthology, IEA based on MUC1 (Hsa)
- Mylk (myosin, light polypeptide kinase): implicated via orthology, IEA based on MYLK (Hsa)
- Nppb (natriuretic peptide type B): marker via orthology, IEA based on NPPB (Hsa)
- Pdpn (podoplanin): marker via orthology, IEA based on Pdpn (Rno)
- Pla2g2a (phospholipase A2, group IIA (platelets, synovial fluid)): marker via orthology, IEA based on PLA2G2A (Hsa)
- Plau (plasminogen activator, urokinase): implicated via orthology, IEA based on PLAU (Hsa)
- Ppbp (pro-platelet basic protein): marker via orthology, IEA based on PPBP (Hsa)
- Psmb9 (proteasome (prosome, macropain) subunit, beta type 9 (large multifunctional peptidase 2)): marker via orthology, IEA based on PSMB9 (Hsa)
- Ramp2 (receptor (calcitonin) activity modifying protein 2): marker via orthology, IEA based on Ramp2 (Rno)
- Ripk3 (receptor-interacting serine-threonine kinase 3): marker via orthology, IEA based on RIPK3 (Hsa)
- Serpina3a (serine (or cysteine) peptidase inhibitor, clade A, member 3A): marker via orthology, IEA based on SERPINA3 (Hsa)
- Serpina3b (serine (or cysteine) peptidase inhibitor, clade A, member 3B): marker via orthology, IEA based on SERPINA3 (Hsa)
- Serpina3c (serine (or cysteine) peptidase inhibitor, clade A, member 3C): marker via orthology, IEA based on SERPINA3 (Hsa)
- Serpina3f (serine (or cysteine) peptidase inhibitor, clade A, member 3F): marker via orthology, IEA based on SERPINA3 (Hsa)
- Serpina3g (serine (or cysteine) peptidase inhibitor, clade A, member 3G): marker via orthology, IEA based on SERPINA3 (Hsa)
- Serpina3i (serine (or cysteine) peptidase inhibitor, clade A, member 3I): marker via orthology, IEA based on SERPINA3 (Hsa)
- Serpina3j (serine (or cysteine) peptidase inhibitor, clade A (alpha-1 antiproteinase, antitrypsin), member 3J): marker via orthology, IEA based on SERPINA3 (Hsa)
- Serpina3k (serine (or cysteine) peptidase inhibitor, clade A, member 3K): marker via orthology, IEA based on SERPINA3 (Hsa)
- Serpina3m (serine (or cysteine) peptidase inhibitor, clade A, member 3M): marker via orthology, IEA based on SERPINA3 (Hsa)
- Serpina3n (serine (or cysteine) peptidase inhibitor, clade A, member 3N): implicated via orthology, IEA based on Serpina3n (Rno) | marker via orthology, IEA based on SERPINA3 (Hsa)
- Serpine1 (serine (or cysteine) peptidase inhibitor, clade E, member 1): marker via orthology, IEA based on SERPINE1 (Hsa)
- Sftpa1 (surfactant associated protein A1): marker via orthology, IEA based on SFTPA1 (Hsa)
- Sftpb (surfactant associated protein B): implicated via orthology, IEA based on SFTPB (Hsa)
- Sftpc (surfactant associated protein C): implicated via orthology, IEA based on SFTPC (Hsa)
- Sftpd (surfactant associated protein D): marker via orthology, IEA based on SFTPD (Hsa)
- Sod2 (superoxide dismutase 2, mitochondrial): marker via orthology, IEA based on Sod2 (Rno)
- Tbxa2r (thromboxane A2 receptor): implicated via orthology, IEA based on Tbxa2r (Rno)
- Thbd (thrombomodulin): marker via orthology, IEA based on Thbd (Rno)
- Tnf (tumor necrosis factor): implicated via orthology, IEA based on TNF (Hsa)
- Tnfrsf1a (tumor necrosis factor receptor superfamily, member 1a): marker via orthology, IEA based on TNFRSF1A (Hsa)
- Tnfrsf1b (tumor necrosis factor receptor superfamily, member 1b): implicated via orthology, IEA based on TNFRSF1B (Hsa)
